# NONHSAG007208

Organism: Homo sapiens
Source: miEAA, NPInter precursor

microRNAs (2):
hsa-mir-194-2, hsa-mir-448
